JUN kinase binding (GO:0008432)
Caenorhabditis elegans, WormEnrichr library Coexpression Predicted GO Molecular Function 2018

Set type: genes predicted for the term from their co-expression with genes already linked to it

Genes (200):
aak-1, aars-1, aars-2, alkb-8, ama-1, ani-2, apc-1, apc-17, atl-1, C27D9.1, cars-1, cdc-48.1, cdc-48.2, cdk-11.1, ced-3, cept-2, cgh-1, chl-1, chs-1, clh-5, clk-2, cls-2, cmtr-1, cogc-2, cpar-1,
cpb-1, cpb-3, cra-1, csr-1, cul-3, cye-1, cyk-3, cyld-1, dhc-1, disl-2, dna-2, dog-1, dro-1, drp-1, ears-1, eel-1, egg-4, egg-5, egl-45, ego-1, emb-4, F22G12.4, F23H11.2, F39F10.2, fan-1,
fbf-1, fbf-2, fcho-1, fkb-6, gck-1, gla-3, gld-1, gld-2, gld-4, glh-1, glh-2, glh-4, glp-1, gmps-1, gtbp-1, hda-6, him-1, him-6, hipr-1, hira-1, hmg-12, hsp-1, hsp-90, icp-1, ife-3,
ima-2, imb-3, K02F3.12, K12D12.5, kca-1, kin-4, klp-15, klp-16, klp-18, klp-19, let-716, lex-1, lin-41, luc-7L3, marc-6, mct-2, mdt-17, mes-6, met-2, mre-11, mrp-4, mrp-7, msh-2, msh-5, msh-6,
mtm-6, mut-7, natc-1, nfx-1, nhl-2, nkcc-1, nmy-2, npp-10, npp-14, npp-7, npp-9, nprt-1, nsun-2, nte-1, obr-4, ocrl-1, orc-1, par-3, par-4, parg-1, parp-1, perm-1, pgl-1, pgl-3, pifk-1A,
pitr-1, pms-2, pod-1, pold-1, pole-1, polq-1, ppfr-4, ppw-1, prde-1, prg-1, psme-4, ptc-1, puf-3, puf-8, qns-1, R06F6.8, rcor-1, rde-1, rga-3, rin-1, rme-2, rnp-8, rpn-1, rpn-2, rrf-3,
rskn-1, rtel-1, sart-3, scc-1, sdha-2, sel-5, sep-1, skih-2, smgl-2, snrp-200, sqv-1, sqv-2, sqv-4, such-1, T04A8.7, T05H10.1, taf-6.2, tars-1, tat-3, tbc-9, tbcd-1, tcc-1, tim-1, uba-1, uba-2,
ubc-15, ubr-1, ufd-3, vbh-1, vha-7, vps-15, vps-35, vps-51, vps-54, W06E11.1, wago-1, wee-1.3, wrn-1, xpb-1, xpc-1, xpd-1, xpf-1, Y119D3B.14, Y54E10A.11, Y54E2A.4, Y57A10A.31, ythc-2, znfx-1, zyg-8, zyg-9
